rad17 rfc-like complex
Homo sapiens, Harmonizome dataset COMPARTMENTS Text-mining Protein Localization Evidence Scores

A pentameric protein complex related to replication factor C, which loads a trimeric complex of checkpoint proteins (known as the checkpoint clamp or 9-1-1 complex) onto DNA at damage sites; functions in DNA damage cell cycle checkpoints. In Schizosaccharomyces pombe the subunits are known as Rad17, Rfc2, Rfc3, Rfc4, and Rfc5, while in Saccharomyces cerevisiae the subunits are known as Rad24p, Rfc2p, Rfc3p, Rfc4p, and Rfc5p. (Gene Ontology, GO_0031389)

Set type: cellular component
Association: protein-cellular component associations from automated text-mining of biomedical literature
Measurement: association by text-mining

Genes (21):
- HUS1 (HUS1 checkpoint clamp component)
- RAD9A (RAD9 checkpoint clamp component A)
- RAD17 (RAD17 checkpoint clamp loader component)
- RFC3 (replication factor C subunit 3)
- RFC5 (replication factor C subunit 5)
- RFC1 (replication factor C subunit 1)
- RFC4 (replication factor C subunit 4)
- RFC2 (replication factor C subunit 2)
- TOPBP1 (DNA topoisomerase II binding protein 1)
- CHEK1 (checkpoint kinase 1)
- CLSPN (claspin)
- SMG1 (SMG1 nonsense mediated mRNA decay associated PI3K related kinase)
- ATM (ATM serine/threonine kinase)
- PCNA (proliferating cell nuclear antigen)
- POLH (DNA polymerase eta)
- WEE1 (WEE1 G2 checkpoint kinase)
- GMNN (geminin DNA replication inhibitor)
- POLI (DNA polymerase iota)
- RAD50 (RAD50 double strand break repair protein)
- ATR (ATR checkpoint kinase)
- MRE11 (MRE11 double strand break repair nuclease)
